increased chromatin silencing at centromere otr1L
Schizosaccharomyces pombe, PomBase single-locus phenotype annotations

A cellular process phenotype observed in the vegetative growth phase of the life cycle in which chromatin silencing at centromere outer repeat regions is increased at the left outer repeat region (otr1L) of the centromere.

Identifier: FYPO:0006994
Synonyms: increased centromere outer repeat region chromatin silencing at otr1L; increased chromatin silencing at centromere otr1L during vegetative growth; increased chromatin silencing at centromere otr1L region; increased chromatin silencing at centromeric otr1L; increased heterochromatic silencing at centromere otr1L; increased heterochromatin silencing at centromere otr1L
Parent terms: is a increased chromatin silencing at centromere outer repeat

Genes whose perturbation gives this phenotype (1):
- atf1 (Atf-CREB family transcription factor Atf1): atf1delta (deletion, reporter gene assay) PMID:15292231
